Organism: Homo sapiens
Source: Enrichr library PFOCR Pathways 2023
Set type: genes read from a pathway figure of a published paper
Resource: https://pfocr.wikipathways.org/

Genes (12):
EIF4B, ELF3, HIF1A, INSR, MTOR, PC, PCX, PDK1, RHEB, RPS6, TSC1, TSC2

Gene list: PMC4472235 F2
Study: PMC4472235
